Organism: Mus musculus
Source: MSigDB 2026.2.Mm, Mammalian Phenotype Ontology

Members (229):
Ndfip2, Cisd3, Wdr45, Prkag1, Ap2a2, Nub1, Fbxo7, Atp4a, Hk1, Fth1, Dpp9, Slc11a2, Hcfc2, Mfsd2b, Hamp, Ttc7, Naaa, Hnf4a, Rap2b, Man2a1, Ireb2, Abcg8, Cckbr, Tet1, Picalm,
Pitx3, Sptb, Trp53, Gria1, Jak2, Ap4m1, Lonp1, Cyth4, Bzw2, Zwilch, Fdxr, Cmpk1, Faah, Slc31a1, Cybrd1, Pdyn, Tfrc, Hmox2, Polr2h, Slc25a28, Sema3f, Pklr, Btbd9, Fbxo11, Tppp,
Gnao1, Rhag, Klf1, Adad1, Anxa1, Rps6kl1, Hyal2, Bmp6, Slc38a10, Tcirg1, Ndufa1, Hamp2, 1700123O20Rik, Apbb1ip, Umod, Epb42, Gast, Odf1, B2m, Acsf3, Trex1, Tamm41, Hjv, Epb41, Abcg5,
Tmed3, Prkab1, Hfe, Clpp, Nptn, Spta1, Cblif, Ptprd, Abcb10, Aco1, Slc40a1, Macroh2a2, Zfyve28, Susd6, Prrg2, Cyp19a1, Abca7, Ndfip1, Nmnat3, Slc7a2, Cenpo, Cand2, Fnip1, Idua, Wdr36,
Zfp69, Gimap6, Apoo, Lrrk1, Grk6, 1600014C10Rik, Cyb561, Pde10a, Tk1, Parvb, Ltf, Tm6sf2, Sptssb, Lcn2, Prkcz, Slc29a3, Pcsk2, Ywhab, Ralgapa2, Slc39a2, Ncf2, Kcne2, Slc46a3, Heph, Epg5,
Tfr2, Gfap, Plcz1, Fbxl5, Ogfod1, Neurl2, Eif2ak1, Bola2, Rasd1, Gt(ROSA)26Sor, Itsn1, Zfp36l3, Exoc3l2, Slc46a1, Rad1, Duoxa2, Pkp4, Mzb1, Erfe, Epo, Faf1, Tnip1, Exoc6, Gpr146, Hpx,
Lrp1b, F10, Kcnn4, Hp, Slc38a4, Bcs1l, Bhlhe40, Nek9, Slc1a1, Nherf1, Steap3, Cyp7a1, Zfp961, Slc30a10, Tmprss6, Fxn, Sidt2, Bach2, Ftl1, Myl4, Add2, Dip2a, Krt9, Nek11, Fgf23,
Jmjd8, Wee2, Cbs, Rida, Rin3, Trf, Spic, Uros, Nr0b1, Prom2, Hbs1l, Rhbg, Hmox1, Rhd, Asxl1, Trib1, Fto, Ltbp1, Gata1, Nfe2l2, Sst, Fnip2, Ccnd2, Wdr27, Alas2,
Agl, Tspan17, Prdx2, Cp, Cebpb, Hexb, Slc48a1, Foxp3, Chn1, Ergic2, Gmds, Sgsm1, Fam217b, Ldlr, Glmp, Rln3, Otp, Slc38a2, Parp2, Lepr, Trim56, Pot1a, Ank1, Gprin1, Ipo11,
Rhot2, Il10, Ctsa, Smoc1

Gene set: MP_ABNORMAL_IRON_HOMEOSTASIS
anomaly in the processes involved in the maintenance of an internal equilibrium of iron that normally is a cofactor in the heme of hemoglobin, myoglobin, transferrin, ferritin, and iron-containing porphyrins; it is an essential component of enzymes such as catalase, peroxidase, and various cytochromes
Exact source: MP:0005637
